Organism: Schizosaccharomyces pombe
Source: PomBase single-locus phenotype annotations

Genes whose perturbation gives this phenotype (2):
- spo20 (phosphatidylinositol/phosphatidylcholine transfer protein Spo20): spo20-H6 (amino_acid_mutation, Not assayed or wild type, microscopy) PMID:15569158
- cam1 (calmodulin): cam1-22 (amino_acid_mutation, Not assayed or wild type, microscopy) PMID:20833892; cam1-E142V (amino_acid_mutation, Not assayed or wild type, microscopy) PMID:20833892; cam1-E106V (amino_acid_mutation, Not assayed or wild type, microscopy) PMID:20833892; 2 more

Phenotype: normal protein level during meiotic cell cycle
A cell phenotype in which the amount of protein measured in a cell during the meiotic cell cycle is normal (i.e. indistinguishable from wild type). Total protein or a specific protein may be affected.
Identifier: FYPO:0004606
Synonyms: normal cellular protein level during meiotic cell cycle
Parent terms: is a normal protein level
